GO term: decanoate-CoA ligase activity
Species: Homo sapiens
Database: Gene Ontology annotations
Description: Catalysis of the reaction: ATP + decanoate + CoA = AMP + diphosphate + decanoyl-CoA.
Identifier: GO:0102391
Parent terms: is a medium-chain fatty acid-CoA ligase activity
Aspect: molecular function
Evidence codes: EXP inferred from experiment; IDA direct assay; IEA electronic annotation; ISS sequence or structural similarity

Genes annotated directly (4):
- ACSM2B (acyl-CoA synthetase medium chain family member 2B): enables, EXP PMID:10434065; IEA
- ACSM2A (acyl-CoA synthetase medium chain family member 2A): enables, ISS; IEA
- ACSM4 (acyl-CoA synthetase medium chain family member 4): enables, ISS; IEA
- ACSM1 (acyl-CoA synthetase medium chain family member 1): enables, IDA PMID:10434065; IEA
